Organism: Xenopus laevis
Source: Gene Ontology annotations
Aspect: biological process
Evidence codes: IEA electronic annotation; ISS sequence or structural similarity

Genes annotated directly (2):
- lamtor1.S (late endosomal/lysosomal adaptor, MAPK and MTOR activator 1 S homeolog): acts upstream of or within, ISS
- zdhhc15.L (zinc finger DHHC-type containing 15 L homeolog): acts upstream of or within, ISS

Genes annotated directly: acts upstream of or within, IEA (4):
gphn.L, gphn.S, itgb1bp1.S, wdr19.L

Further genes annotated to more specific terms (25):
agrn.S ank3.L arl5a.S arl5b.L arl5b.S arl5c.L arl5c.S blzf1.L blzf1.S cd81.L duoxa1.L efr3a.L fgf13.L pex26.L rilpl1.L rilpl2.L sptbn1.L tesc.L tmem147.S tmem150a.L tspan33.L tspan33.S vps35.L vps35.S zfyve27.L

GO term: protein localization to membrane
A process in which a protein is transported to, or maintained in, a specific location in a membrane.
Identifier: GO:0072657
Synonyms: protein localisation in membrane; protein localization in membrane
Parent terms: is a intracellular protein localization; is a localization within membrane
Child terms with annotated genes: protein localization to nuclear inner membrane (1); receptor clustering (1); protein import into peroxisome membrane (1); protein localization to plasma membrane (17); neurotransmitter receptor transport to plasma membrane (2); protein localization to Golgi membrane (5)
